Organism: Macaca mulatta
Source: Gene Ontology annotations
Aspect: biological process
Evidence codes: IEA electronic annotation

Genes annotated directly (2):
- MYOD1 (myogenic differentiation 1): involved in, IEA
- IGF1 (insulin like growth factor 1): involved in, IEA

Further genes annotated to more specific terms (11):
- ACTA1 (actin alpha 1, skeletal muscle)
- ACTN1 (actinin alpha 1)
- CNTNAP1 (contactin associated protein 1)
- COL6A1 (collagen type VI alpha 1 chain)
- KLHL40 (kelch like family member 40)
- LMOD3 (leiomodin 3)
- MYORG (myogenesis regulating glycosidase)
- PLEC (plectin)
- PPP3CB (protein phosphatase 3 catalytic subunit beta)
- RYR1 (ryanodine receptor 1)
- TMEM182 (transmembrane protein 182)

GO term: myotube cell development
The process aimed at the progression of a myotube cell over time, from initial commitment of the cell to a specific fate, to the fully functional differentiated cell. Myotubes are multinucleated cells that are formed when proliferating myoblasts exit the cell cycle, differentiate and fuse.
Identifier: GO:0014904
Parent terms: is a striated muscle cell development; part of myotube differentiation
Child terms with annotated genes: myotube cell development involved in skeletal muscle regeneration (1); skeletal muscle fiber development (10)
